5-HT 4 receptor (HTR4)
Therapeutic Target Database, successful target

Gene: HTR4
Synonyms: Serotonin receptor 4; 5-hydroxytryptamine receptor 4; 5-HT4 receptor; 5-HT4; 5-HT-4
Class: GPCR rhodopsin
Function: The activity of this receptor is mediated by G proteins that stimulate adenylate cyclase. This is one of the several different receptors for 5-hydroxytryptamine (serotonin), a biogenic hormone that functions as a neurotransmitter, a hormone, and a mitogen.

Drugs by highest clinical status
Approved: Tegaserod (agonist); R0-93877 (agonist); Cisapride (agonist); HTF 919 (agonist)
Phase 4: Mosapride (agonist)
Phase 3: Renzapride (modulator)
Phase 2: TD-8954 (modulator); SB-207266A (antagonist); YKP-GI (agonist); TD-5108 (agonist); PRX-3140 (modulator); SPD-557 (agonist); PF-885706 (agonist); DSP-6952 (agonist); Piboserod (antagonist); Lintopride (modulator)
Phase 1: DA-6886 (agonist); PF-04995274 (agonist); M-0004 (agonist); SUVN-D4010 (agonist); SER-101 (antagonist); BIMU-1 (modulator)
Discontinued in Phase 2: Naronapride (agonist); SL65.0155 (agonist); Fabesetron (modulator); Norcisapride (inhibitor); E-3620 (modulator)
Discontinued in Phase 1: TD-2749 (agonist)
Terminated: DAU-6285 (modulator); LY-353433 (antagonist); SB 203186 (antagonist); SK-951 (agonist); SC-53116 (modulator)
Investigative: AF-3473 (antagonist); MDDR 287569 (modulator); RS 116 0086 (antagonist); GR 125487 (antagonist); ER-21018 (agonist); ML-10302 (modulator); RS67506 (agonist); ML 10375 (antagonist); GR-113808 (inhibitor); R-116712 (antagonist); VRX-03011 (modulator); SB-207710 (inhibitor); RS 57639 (agonist); RS 67333 (agonist); RQ-00000010 (agonist); [11C]SB207145 (antagonist); RS 100235 (antagonist); SB 204070 (antagonist); RO 116 1148 (antagonist); [123I]SB 207710 (antagonist); SUVN-1004028 (agonist); SDZ-205-557 (modulator); SC-54750 (modulator); SC-52491 (modulator); (R)-zacopride (modulator); BARETTIN (inhibitor); 1-((S)-2-aminopropyl)-1H-indazol-6-ol (inhibitor); alpha-methyl-5-HT (agonist); SEROTONIN (inhibitor); 4-(4-butylpiperidin-1-yl)-1-o-tolylbutan-1-one (inhibitor)
